Compound: TALABOSTAT
Species: Homo sapiens
Database: Probes & Drugs

Targets (7):
- PITRM1 (pitrilysin metallopeptidase 1): biochemical pActivity 5.26
- DPP9 (dipeptidyl peptidase 9): inhibitor; covalent; biochemical pActivity 9.12; cellular pActivity 7.14
- FAP (fibroblast activation protein alpha): inhibitor; biochemical pActivity 7.18; cellular pActivity 6.65
- DPP4 (dipeptidyl peptidase 4): inhibitor; biochemical pActivity 9.74
- DPP8 (dipeptidyl peptidase 8): inhibitor; covalent; biochemical pActivity 8.82; cellular pActivity 8.82
- PREP (prolyl endopeptidase): biochemical pActivity 6.01
- DPP7 (dipeptidyl peptidase 7): biochemical pActivity 7.07
